# T24

Organism: Homo sapiens
Source: Enrichr library DepMap CRISPR GeneDependency CellLines 2023
Set type: genes whose CRISPR knockout reduces the fitness of a cancer cell line
Resource: https://depmap.org/

Genes (373):
SEMA4B PPL ARPC2 DNAAF5 PGBDF MRPS31 CDC25A H2AC25 TEAD1 RCC1L KCNJ9 WARS2 HECTD1 VPS54 MATN1 USP18 RNF41 COASY PSMG1 ELOVL1 SPRING1 GOLGA6D TAF6L ITGB5 FOSL1
GNG3 RRP36 TNS3 MRPL18 SLC3A2 TBC1D10C CTRB2 TRIP13 QRSL1 ATG9A MLX F2R CTDNEP1 BGLAP LSM12 OR4N2 EIF3L STK40 SEPSECS PTK2 HSD17B10 KRTAP10-9 ACTR3C SLC25A38 IGF2BP2
RSPH9 OR1D5 ATXN7L3 TAS2R7 SRRM2 DUSP8 CITED2 THRAP3 MGAT1 ITGA9 TXNRD1 FARS2 CERS2 NCOA4 NFATC2IP LLPH SCAF11 PDPR SDHAF1 EIF5B EP300 CDC25B TADA2B PRUNE1 SEPHS2
TADA1 VCL HSPA14 OR6C6 FGFBP3 PTBP1 ARMC6 WDR83OS ATXN2 ZMYND8 EMC4 BAP1 HARS2 BET1 WWTR1 PCSK7 SMIM3 GNA13 XRCC1 EFR3A FERMT2 SHE TNS2 UBA5 PDCL
LANCL3 PRDM10 COL6A3 COIL RTTN HEATR5B NDE1 CMIP PRAMEF18 TP73 MIOS TWF1 ELF2 MTRF1L ABHD11 VOPP1 CYB5B FBP1 FFAR2 RRAGA WDR73 UFL1 ORC3 TSC22D2 H1-2
CDH2 SSBP3 MRPS30 ZBTB7A CCNT1 TNPO1 KRAS EXOC4 SREBF1 FIS1 FBXL6 LARS2 TSFM DUXA LMBR1L KATNB1 HNRNPA1L2 MRPS6 SLC6A6 DROSHA GBP4 EEFSEC CCR10 MBTPS2 AARS2
CREBBP PKN2 CLCC1 UBR5 LUC7L2 ADAT2 EIF5AL1 MFNG DOLPP1 KLF16 HOXC10 CDK6 HOXB9 PEX1 DPH6 MBLAC1 GATC PPA2 BNC1 RMND5A BCAR1 SNRNP48 EXOC8 UBE2G2 BAZ1B
OR10C1 CTC1 ITGAV FAM50A LST1 DDA1 RPP25L RIC8A TADA2A C12orf56 BRPF1 MCCD1 POTED DRAP1 EIF3K UFM1 AURKAIP1 TMEM240 TENT4B PIK3R4 SUZ12 ODR4 CD276 CCDC51 CIRSR
PCSK9 RARS2 SMIM7 RAB6A DPPA2 AKTIP TRIM47 PARL AGPAT2 AQP10 EMC2 ISYNA1 INTS14 ZFX NCOA5 ATRX SELENOK HNRNPA0 STAMBP SIGLEC11 B4GALT3 CTBP2 LARP1 PKLR SINHCAF
MED24 SLMAP KMT2B EDC4 NISCH SCNM1 MEX3A NFKBIE INHBE OTUD5 SREBF2 KLF5 SPNS1 CNOT9 TMEM41B RTRAF HNRNPD MYO1F ZNF236 HRAS CNOT11 HOXA11 PRR23B PXN PDCD5
DPH2 EXTL2 VTI1B RHOA TAFAZZIN RNF168 LTB4R MAFK YEATS2 GAB4 UBIAD1 PITRM1 DEFB129 PARS2 XRCC2 TTC22 GFM1 TSEN34 HJV CEACAM6 RBM10 SELENOW SLC25A5 ALG5 ARMH3
RDH10 SLC7A5 TMED5 IPPK PARN CYB561D2 ZFC3H1 STN1 OS9 ZNF687 SPCS1 MRPS18B HDAC1 C1D H2AC8 TLN1 SLC25A26 DNAJB6 SPATA31A7 YPEL1 PCED1B SETD5 ELMO2 ACSL3 SPAG5
MEN1 VPS29 TKT RFC1 DMRTB1 DET1 CSH2 RAF1 CTAGE9 RRAGC EMC1 CCDC74A PYURF NACA2 ALG6 COG2 ADRM1 MYO15A EPOP PIH1D1 LAMTOR4 ILK TMEM167A LGALS7B PEF1
MARK2 ZNF469 PIAS1 POLR1G GGCX XTBD1 IL12RB2 HAAO HAPSTR1 FGFR1OP2 EYA3 POLR2M TACC3 RELA NSMCE1 C2orf68 HNF1B MARCHF9 ENPP7 PPCS MOG EFNA3 MYBL2 MRPL54 ANKRD52
TAMALIN NIPBL NAF1 CAMSAP2 AQP7 ARL4D PI4KB ODF1 RABL2A ANKRD31 BRD2 AIFM1 ZDHHC11 ZNF491 PRKAR1A NCKAP1 SFTA2 WDR88 CACNB3 RILP METTL1 WDR4 MOK
